Organism: Drosophila melanogaster
Source: Alliance of Genome Resources disease annotations
Evidence codes: IEA electronic annotation

Associated genes (2):
- Myd88 (Myd88): implicated via orthology, IEA based on MYD88 (Hsa)
- Gpxl (Glutathione peroxidase-like): marker via orthology, IEA based on GPX3 (Hsa)

Disease: lymphoplasmacytic lymphoma
A B-cell lymphoma characterized by the accumulation of monoclonal cells in the bone marrow and peripheral lymphoid tissues, and associated with the production of serum immunoglobulin M (IgM) monoclonal protein.
Identifier: DOID:0060901
Synonyms: familial Waldenstrom's macroglobulinaemia; familial Waldenstrom macroglobulinaemia; familial Waldenstrom macroglobulinemia; familial Waldenstroms macroglobulinaemia; immunocytoma; lymphoplasmacytic lymphoma with IgM gammopathy
Parent terms: is a lymphoproliferative syndrome; is a vascular hemostatic disease; is a plasma cell neoplasm; is a B-cell lymphoma; is a Paraproteinemias; is a macroglobulinemia
